Organism: Xenopus laevis
Source: Gene Ontology annotations
Aspect: biological process
Evidence codes: IEA electronic annotation

Genes annotated directly (1):
- slc6a2.S (solute carrier family 6 member 2 S homeolog): acts upstream of or within, IEA

GO term: catecholamine uptake
The directed movement of catecholamine into a cell.
Identifier: GO:0090493
Parent terms: is a organic hydroxy compound transport; is a nitrogen compound transport
